oncostatin-M-mediated signaling pathway
Gallus gallus, Gene Ontology annotations

The series of molecular signals initiated by oncostatin-M (OSM) binding to its receptor on the surface of a target cell, and ending with the regulation of a downstream cellular process, e.g. transcription. OSM can signal via at least two different receptors (a specific receptor and a LIF receptor) to activate different downstream signal transduction pathways.

Identifier: GO:0038165
Synonyms: oncostatin-M signaling pathway; OSM signaling pathway
Parent terms: is a cytokine-mediated signaling pathway
Aspect: biological process
Evidence codes: IEA electronic annotation

Genes annotated directly: involved in, IEA (6):
- JAK2 (Janus kinase 2)
- JAK1 (Janus kinase 1)
- IL6ST (interleukin 6 signal transducer)
- LIFR (LIF receptor subunit alpha)
- OSMR (oncostatin M receptor)
- STAT3 (signal transducer and activator of transcription 3)
